Organism: Homo sapiens
Source: Enrichr library GO Biological Process 2026
Set type: genes annotated to a Gene Ontology biological process
Resource: http://www.geneontology.org/

Genes (98):
FCGR3A, EPHB2, DDT, HMGB1, ARHGEF2, PSMB3, AGER, FRMD8, TWIST1, TLR3, PTPN11, TLR1, WNT5A, PSEN1, TYROBP, CD14, PF4, LGALS9, AZU1, PSMB9, TNFRSF8, TIRAP, CCL3, IL23A, TLR4,
OAS3, CLU, ISL1, CLEC7A, FCGR1A, FCGR2B, STAT3, IL17A, CD2, TLR2, PSMB1, PSMB8, FADD, ARFGEF2, PSMA2, IL12B, FCGR2A, CYBA, JAK2, RIPK1, PSMA3, PSMB4, MAVS, LILRA2, PTPRC,
ADAM10, PSMB2, PSMA6, THBS1, APP, LY96, FCGR2C, ORM2, RIGI, PSMA4, HSPB1, MIF, CCL19, PLCG2, TGFB1, CCR2, C1QTNF4, IL6, HLA-E, LBP, SPHK2, LPL, FZD5, DHX9, IFNGR1,
PSMB10, OAS2, SETD4, HAVCR2, ORM1, TLR9, OAS1, IFIH1, PTPRJ, ADAM17, IFNG, NOD2, PYCARD, LILRA5, SPN, IL33, NRDC, PSMA7, PSMA1, SYK, MMP8, PSMA5, IL1A

Set: Positive Regulation of Tumor Necrosis Factor Production (GO:0032760)
